GO term: mesenchymal cell fate commitment
Species: Sus scrofa
Database: Gene Ontology annotations
Description: The process in which a cell becomes committed to become a mesenchymal cell.
Identifier: GO:0014030
Parent terms: is a cell fate commitment; part of mesenchymal cell differentiation
Aspect: biological process
Evidence codes: IEA electronic annotation

Genes annotated directly (1):
- CHRD (chordin): involved in, IEA
